Organism: Xenopus tropicalis
Source: Gene Ontology annotations
Aspect: cellular component
Evidence codes: IBA biological aspect of ancestor

Genes annotated directly (1):
- tcf7l2 (transcription factor 7 like 2): part of, IBA

GO term: catenin-TCF7L2 complex
A protein complex that contains a catenin and TCF7L2 (TCF4), binds to the TCF DNA motif within a promoter element, and is involved in the regulation of WNT target gene transcription.
Identifier: GO:0071664
Synonyms: catenin-TCF4 complex
Parent terms: is a nuclear protein-containing complex
